leukocyte activation involved in immune response (GO:0002366)
Rattus norvegicus, miEAA, GO Annotations indirect mature

microRNAs (1):
- rno-miR-542-3p
